Organism: Homo sapiens
Source: miEAA, miRPathDB Reactome mature

microRNAs (20):
- hsa-miR-6507-3p
- hsa-miR-193b-3p
- hsa-miR-192-5p
- hsa-miR-331-3p
- hsa-miR-149-5p
- hsa-miR-216b-5p
- hsa-miR-100-5p
- hsa-miR-1911-5p
- hsa-miR-92a-3p
- hsa-miR-605-5p
- hsa-miR-423-3p
- hsa-miR-215-5p
- hsa-miR-5003-5p
- hsa-miR-615-3p
- hsa-miR-653-5p
- hsa-miR-92a-1-5p
- hsa-miR-885-5p
- hsa-miR-3126-3p
- hsa-miR-324-5p
- hsa-miR-16-5p

microRNA set: Separation of Sister Chromatids
